# phospholipid metabolic process

Organism: Macaca mulatta
Source: Gene Ontology annotations
Aspect: biological process
Evidence codes: IBA biological aspect of ancestor; IEA electronic annotation

The chemical reactions and pathways involving phospholipids, any lipid containing phosphoric acid as a mono- or diester.

Genes annotated directly (2):
- GDE1 (glycerophosphodiester phosphodiesterase 1): involved in, IBA
- PLB1 (phospholipase B1): involved in, IBA

Genes annotated directly: involved in, IEA (25):
ACP6 ANGPTL3 BLOC1S6 CYP2W1 GDPD3 LCAT LOC717517 LPCAT1 LPCAT2 OC90 PLA2G12A PLA2G12B PLA2G1B PLA2G2A PLA2G2C PLA2G2D PLA2G2E PLA2G2F PLA2G3 PLA2G5 PLAAT4 PLPP2 PLPP4 PROCA1 TAFAZZIN

Genes annotated directly: involved in, IEA; IBA (5):
PLPP1 PLPP3 PLPPR1 PLPPR2 PLPPR5

Genes annotated directly: involved in, IBA; IEA (4):
- PLPP5 (phospholipid phosphatase 5)
- PLPPR4 (phospholipid phosphatase related 4)
- PLPPR3 (phospholipid phosphatase related 3)
- CLN8 (CLN8 transmembrane ER and ERGIC protein)

Further genes annotated to more specific terms (261):
A0A1D5QBT1, A0A5F7ZPL9, A0A5F8A3Q1, ABCA3, ABCA8, ABHD12, ABHD12B, ABHD16A, ABHD16B, ABHD18, ABHD3, ABHD4, ABHD5, ABHD6, ABHD8, AGPAT1, AGPAT2, AGPAT5, APOA1, APOA2, APOA4, ARV1, ASAH1, ATG14, BECN1,
BPNT1, BPNT2, CDIPT, CDS1, CDS2, CEPT1, CERS1, CERS4, CERT1, CETP, CHKA, CHKB, CHPT1, CLN3, CRLS1, CWH43, DEGS1, DGKA, DGKB, DGKD, DGKE, DGKG, DGKH, DGKI, DGKK,
DGKQ, DGKZ, DHDDS, DOLK, DPM1, DPM2, EFR3B, ENPP2, ENPP7, ETNK1, ETNK2, FAR1, FDFT1, FDPS, FIG4, FITM1, FLVCR1, GDPD1, GGPS1, GNPAT, GPAM, GPAT2, GPAT3, GPAT4, GPCPD1,
HADHA, HDHD5, HMGCR, HMGCS1, HOGA1, HYCC1, HYCC2, IDI1, IMPA1, IMPA2, INPP1, INPP4A, INPP4B, INPP5A, INPP5B, INPP5D, INPP5E, INPP5F, INPP5J, INPP5K, INPPL1, IP6K1, IP6K2, IP6K3, ISYNA1,
ITPKA, ITPKB, ITPKC, KDSR, LCLAT1, LIPH, LIPI, LOC114675509, LOC718510, LPCAT3, LPCAT4, LPGAT1, LPIN1, MBOAT1, MBOAT2, MBOAT7, MCM8, MPPE1, MTM1, MTMR1, MTMR2, MTMR3, MTMR4, MTMR6, MTMR7,
MTMR8, MTMR9, MVD, MVK, NAAA, NAPEPLD, NR1H3, NUS1, OCRL, OSBP, OSBPL5, OSBPL8, PCYT1A, PCYT1B, PCYT2, PEMT, PGAP2, PGAP3, PGAP4, PGP, PGS1, PI4K2A, PI4K2B, PI4KA, PI4KB,
PIGA, PIGB, PIGC, PIGF, PIGG, PIGH, PIGK, PIGL, PIGM, PIGN, PIGO, PIGP, PIGQ, PIGS, PIGU, PIGV, PIGW, PIGX, PIGZ, PIK3C2A, PIK3C2B, PIK3C2G, PIK3C3, PIK3CA, PIK3CB,
PIK3CD, PIK3CG, PIK3R4, PIKFYVE, PIP4K2A, PIP4K2B, PIP4K2C, PIP4P1, PIP4P2, PIP5K1A, PIP5K1B, PIP5K1C, PIP5KL1, PISD, PITPNM1, PITPNM2, PLA2G15, PLA2G4A, PLA2G4B, PLA2G4C, PLA2G4D, PLA2G4E, PLA2G4F, PLA2G6, PLA2G7,
PLAAT1, PLAAT3, PLAAT5, PLCB1, PLCB2, PLCB3, PLCB4, PLCD1, PLCE1, PLCG1, PLCG2, PLCH1, PLCH2, PLCL1, PLCL2, PLD1, PLD2, PLD6, PLPP6, PMVK, PNLIPRP2, PNPLA3, PNPLA7, PNPLA8, PON1,
PRDX6, PTDSS1, PTDSS2, PTEN, PTPMT1, SACM1L, SELENOI, SERAC1, SGMS1, SGMS2, SLC44A1, SLC44A2, SLC44A3, SLC44A4, SLC44A5, SMG1, SMPD1, SMPD2, SMPD3, SMPD4, SMPDL3A, SPHK2, SPTLC1, SPTLC2, SPTSSA,
SRD5A3, SYNJ1, SYNJ2, TAMM41, TMEM150A, TMEM41A, TTC7A, TTC7B, UVRAG, VAC14, VAPA

Identifier: GO:0006644
Synonyms: phospholipid metabolism
Parent terms: is a lipid metabolic process; is a organophosphate metabolic process
Child terms with annotated genes: glycerophospholipid metabolic process (236); sphinganine-1-phosphate metabolic process (1); sphingomyelin metabolic process (20); phospholipid biosynthetic process (181); phospholipid catabolic process (39); geranyl diphosphate metabolic process (1); geranylgeranyl diphosphate metabolic process (8); farnesyl diphosphate metabolic process (4); isopentenyl diphosphate metabolic process (6); dimethylallyl diphosphate metabolic process (3)
